Organism: Mus musculus
Source: Gene Ontology annotations
Aspect: biological process
Evidence codes: IDA direct assay

Genes annotated directly (1):
- Ccl2 (C-C motif chemokine ligand 2): involved in, IDA PMID:18586982

Further genes annotated to more specific terms (3):
Ccl5 Crk Crkl

GO term: helper T cell extravasation
The migration of a helper T cell from the blood vessels into the surrounding tissue. A helper T-cell is an effector T cell that provides help in the form of secreted cytokines to other immune cells.
Identifier: GO:0035684
Synonyms: helper T-cell extravasation; T-helper cell extravasation
Parent terms: is a T cell extravasation
Child terms with annotated genes: helper T cell diapedesis (3); T-helper 1 cell extravasation (1)
